Organism: Homo sapiens
Source: Orphanet rare diseases and associated genes

Associated genes (1):
- LRP2 (LDL receptor related protein 2): disease-causing germline mutation(s), PMID:20301732

Disease: Donnai-Barrow syndrome
A multiple congenital malformation syndrome characterized by typical facial dysmorphism, myopia and other ocular findings, hearing loss, agenesis of the corpus callosum, low-molecular-weight proteinuria, and variable intellectual disability. Congenital diaphragmatic hernia (CDH) and/or omphalocele are common.
Identifier: ORPHA:2143
Parent terms: is a Syndromic diaphragmatic or abdominal wall malformation; is a Multiple congenital anomalies/dysmorphic syndrome-intellectual disability; is a Genetic multiple congenital anomalies/dysmorphic syndrome-intellectual disability; is a Syndromic diaphragmatic or thoracic malformation
